DUSP7
Homo sapiens, miEAA, NPInter mature

microRNAs (64):
- hsa-miR-377-3p
- hsa-miR-205-3p
- hsa-miR-193b-3p
- hsa-miR-150-3p
- hsa-miR-186-3p
- hsa-miR-4270
- hsa-miR-548n
- hsa-miR-495-3p
- hsa-miR-513a-3p
- hsa-miR-2113
- hsa-miR-936
- hsa-miR-548f-3p
- hsa-miR-133a-3p
- hsa-miR-629-3p
- hsa-miR-330-3p
- hsa-miR-4313
- hsa-miR-2115-3p
- hsa-miR-4311
- hsa-miR-920
- hsa-miR-548p
- hsa-miR-1237-3p
- hsa-miR-200a-3p
- hsa-miR-875-3p
- hsa-miR-6835-3p
- hsa-miR-221-3p
- hsa-miR-103a-2-5p
- hsa-miR-3133
- hsa-miR-3188
- hsa-miR-559
- hsa-miR-511-5p
- hsa-miR-4274
- hsa-miR-107
- hsa-miR-551b-3p
- hsa-miR-548w
- hsa-miR-505-3p
- hsa-miR-548a-3p
- hsa-miR-588
- hsa-miR-326
- hsa-miR-616-3p
- hsa-miR-1323
- hsa-miR-371a-3p
- hsa-miR-2278
- hsa-miR-141-3p
- hsa-miR-19b-1-5p
- hsa-miR-760
- hsa-miR-4314
- hsa-miR-2053
- hsa-miR-548o-3p
- hsa-miR-19a-3p
- hsa-miR-17-3p
- hsa-miR-1915-3p
- hsa-miR-3162-5p
- hsa-miR-133b
- hsa-miR-548e-3p
- hsa-miR-548j-5p
- hsa-miR-31-3p
- hsa-miR-548c-3p
- hsa-miR-193a-3p
- hsa-miR-296-3p
- hsa-miR-641
- hsa-miR-203a-3p
- hsa-miR-4300
- hsa-miR-1226-3p
- hsa-miR-548h-5p
